platelet dense granule organization
Homo sapiens, miEAA, miRPathDB GO Biological process mature

microRNAs (6):
- hsa-miR-106b-5p
- hsa-miR-17-5p
- hsa-miR-20a-5p
- hsa-miR-20b-5p
- hsa-miR-519d-3p
- hsa-miR-93-5p
